PMC8481886-Table 1.xlsx-A Subsets-Bone Marrow MSC MSC
Homo sapiens, Enrichr library Rummagene transcription factors

Study: PMC8481886
Set type: gene sets mined from supplementary tables of open-access papers
Resource: https://rummagene.com/

Genes (91):
ADAMTS7, ADPRH, ALOX15B, ANKRD24, ATP6V1B1, ATP8B4, B3GNT3, B3GNT6, BEST1, CATSPERE, CBY3, CCDC146, CCN5, CDC14B, CDC14C, CES1, CES1P1, CFAP206, CLEC4E, COL14A1, COLGALT2, CYP26B1, CYP2E1, DDX43, DLX5,
DNAH1, DRD4, DYNC1I1, ECM2, ELOVL3, EXTL1, F8, FBXO16, FOXF2, FPR1, GJA5, GTF2IRD2, GTF2IRD2B, HAS1, HAS3, ISM1, KDM7A, KLHL25, KRT16, KRTAP1-1, KRTAP1-3, KRTAP1-4, KRTAP1-5, KRTAP2-1, KRTAP2-2,
KRTAP2-3, KRTAP2-4, LMOD1, LRMDA, MNX1, MRAP2, MTSS2, MYOM1, NDNF, NPR3, NRN1, OAS2, OLFML1, OSCAR, P2RY6, PBX4, PCSK6, PLA2G6, PROP1, RPH3AL, SH3BP5, SIX2, SLC27A6, SLC2A5, SP8,
SPEF2, SPON1, SRGAP3, SUSD3, TDRD12, TGFBR1, TGM3, TMEM150B, TP63, TRIM36, TRIM69, TSPAN18, ULK4, VSIR, ZMYND12, ZSCAN12
